Organism: Homo sapiens
Source: Enrichr library Orphanet Augmented 2021
Set type: genes associated with a disease
Resource: http://www.orphadata.org/

Genes (101):
HSPB7, SUOX, USP2, CKM, CIMIP2B, TNNC1, PTPN3, SERPINA5, RPL3L, TPPP2, MYL2, KBTBD13, CKMT2, PTGR2, ASAP3, MYOZ1, FBP2, ART1, DHRS7C, PALMD, SLC7A2, CMYA5, KLHL31, CACNA1S, LMOD2,
HHATL, MYH6, C10orf71, PRSS44P, C14orf180, AQP7, TACC2, LRRC30, GPRC5C, NOL3, MACROD1, KLHL38, SH3BGR, C11orf52, ALPK3, COBL, SMPX, MB, PCYOX1, BCAM, NMRK2, SMCO1, LDHD, PPP1R3C, HJV,
NRAP, GTF2IRD1, CASQ2, ADPRHL1, MYH14, STYXL2, HRC, AKR1C2, MYL3, PACSIN3, SRL, SLN, ASPG, PHYH, PPDPFL, SMYD1, CSRP3, HYAL1, MLXIPL, MYH7, ENO3, PEBP4, FZD4, MYOZ2, RPL7P3,
TPD52L1, PERM1, TRIM63, PRKAA2, IP6K3, ASB15, PLEKHH3, KLHL41, SLC38A3, PRSS45P, OBSL1, ASB10, SMTNL2, LDB3, TNNI1, TMEM52, KLHL40, PPP1R3A, SYPL2, COX6A2, PRSS42P, TRDN, STBD1, ADSS1, HOOK2,
ANKRD2

Set: Adenylosuccinate synthetase-like 1-related distal myopathy ORPHA:482601
